homologous recombination
Macaca mulatta, Gene Ontology annotations

A DNA recombination process that results in the exchange of an equal amount of genetic material between highly homologous DNA molecules.

Identifier: GO:0035825
Synonyms: interchromosomal DNA recombination; interstrand DNA recombination
Parent terms: is a DNA recombination
Child terms with annotated genes: gene conversion (1); reciprocal homologous recombination (41)
Aspect: biological process
Evidence codes: IEA electronic annotation

Genes annotated directly (2):
- HDAC10 (histone deacetylase 10): involved in, IEA
- RAD54B (RAD54 homolog B): involved in, IEA

Further genes annotated to more specific terms (40):
ANKLE1, BRCA2, BRIP1, BRME1, C7H14orf39, CCNB1IP1, CENPS, CENPX, CNTD1, EME1, EME2, ERCC4, FANCM, FIGNL1, FIRRM, HSF2BP, LOC716070, MEIOB, MND1, MSH4, MSH5, MUS81, PSMC3IP, RAD51, RAD51C,
RAD54L, RMI1, RNF212, RNF212B, SHOC1, SLX4, SPO11, SWSAP1, SYCE3, SYCP1, TEX11, TOP2A, TOP2B, TRIP13, UBR2
